Organism: Saccharomyces cerevisiae S288C
Source: Gene Ontology annotations
Aspect: molecular function
Evidence codes: IBA biological aspect of ancestor; IDA direct assay; IEA electronic annotation; ISO sequence orthology

Genes annotated directly (3):
- PCD1: enables, IDA PMID:10922370; IEA; IBA
- SCS3: enables, IEA; ISO (part of fatty-acyl-CoA catabolic process) PMID:32915949
- YFT2 (Yft2p): enables, IEA; ISO (part of fatty-acyl-CoA catabolic process) PMID:32915949

GO term: coenzyme A diphosphatase activity
Catalysis of the reaction: an acyl-coenzyme A or its derivatives + H2O = adenosine 3',5'-bisphosphate + an acyl-4'-phosphopantetheine + 2 H+. This reaction can also use coenzyme A as a substrate.
Identifier: GO:0010945
Parent terms: is a pyrophosphatase activity
